FIG4
Homo sapiens, Harmonizome dataset NURSA Protein-Protein Interactions

FIG4 phosphoinositide 5-phosphatase. The protein encoded by this gene belongs to the SAC domain-containing protein gene family. The SAC domain, approximately 400 amino acids in length and consisting of seven conserved motifs, has been shown to possess phosphoinositide phosphatase activity. The yeast homolog, Sac1p, is involved in the regulation of various phosphoinositides, and affects diverse cellular functions such as actin cytoskeleton organization, Golgi function, and maintenance of vacuole morphology. Membrane-bound phosphoinositides function as signaling molecules and play a key role in vesicle trafficking in eukaryotic cells. Mutations in this gene have been associated with Charcot-Marie-Tooth disease, type 4J. [provided by RefSeq, Jul 2008] (NCBI Entrez Gene Database, 9896)

Link: http://www.ncbi.nlm.nih.gov/gene/9896
Set type: interacting protein
Association: protein-protein associations by co-occurrence of proteins in complexes recovered using IP-MS
Measurement: protein complex by immuno-precipitation followed by mass spectrometry

Genes (2):
VAC14, PIKFYVE
